Organism: Homo sapiens
Source: miEAA, TransmiR Transcription factors precursor

microRNAs (5):
hsa-mir-4477a, hsa-mir-8089, hsa-mir-6732, hsa-mir-6770-1, hsa-mir-6770-2

microRNA set: SATB1
